# familial hyperaldosteronism IV

Organism: Xenopus laevis
Source: Alliance of Genome Resources disease annotations
Evidence codes: IEA electronic annotation

A familial hyperaldosteronism that has material basis in heterozygous mutation in the CACNA1H gene on chromosome 16p13.

Associated genes (2):
- cacna1h.L (calcium channel, voltage-dependent, T type, alpha 1H subunit L homeolog): implicated via orthology, IEA based on CACNA1H (Hsa)
- cacna1h.S (calcium channel, voltage-dependent, T type, alpha 1H subunit S homeolog): implicated via orthology, IEA based on CACNA1H (Hsa)

Identifier: DOID:0061250
Synonyms: ALDOSTERONISM, PRIMARY, AND HYPERTENSION; Familial Hyperaldosteronism, Type IV; FH IV; HALD4
Parent terms: is a autosomal dominant disease; is a familial hyperaldosteronism
